setmelanotide
Homo sapiens, DrugCentral

Targets (4):
- MC1R (melanocortin 1 receptor): agonist; pKi 8.41; gpcr
- MC3R (melanocortin 3 receptor): agonist; pKi 8; gpcr
- MC4R (melanocortin 4 receptor): agonist; mechanism of action; pKd 8.68; gpcr
- MC5R (melanocortin 5 receptor): agonist; pKi 6.37; gpcr
